# myeloid cell differentiation (GO:0030099)

Organism: Rattus norvegicus
Source: miEAA, GO Annotations indirect mature

microRNAs (4):
- rno-miR-141-3p
- rno-miR-182
- rno-miR-221-3p
- rno-miR-222-3p
